Organism: Danio rerio
Source: Alliance of Genome Resources curated wild-type expression
Aspect: zebrafish anatomy

Genes expressed here (1):
- plce1 (phospholipase C, epsilon 1): (Pharyngula:Prim-5, RNA in situ) PMID:19332147

Structure: muscle pioneer somite 22
Muscle pioneer cell part of somite 22.
Identifier: ZFA:0000794
Synonyms: muscle pioneers somite 22
Parent terms: is a muscle pioneer; part of somite 22
